presynapse (GO:0098793)
Homo sapiens, miEAA, GO Annotations indirect mature

microRNAs (606):
hsa-miR-1293, hsa-miR-4701-3p, hsa-miR-5195-3p, hsa-miR-6890-5p, hsa-miR-6506-5p, hsa-miR-4741, hsa-miR-6793-5p, hsa-miR-195-5p, hsa-miR-6720-5p, hsa-miR-30c-2-3p, hsa-miR-4786-3p, hsa-miR-3065-5p, hsa-miR-4684-5p, hsa-miR-373-3p, hsa-miR-7110-5p, hsa-miR-4516, hsa-miR-6778-5p, hsa-miR-6741-5p, hsa-miR-33a-5p, hsa-miR-557, hsa-miR-6811-3p, hsa-miR-491-5p, hsa-miR-4762-3p, hsa-miR-3913-5p, hsa-miR-6831-5p,
hsa-miR-6875-3p, hsa-miR-302b-3p, hsa-miR-6510-3p, hsa-miR-2113, hsa-miR-4753-3p, hsa-miR-5194, hsa-miR-450b-5p, hsa-miR-550b-2-5p, hsa-miR-6747-5p, hsa-miR-6763-3p, hsa-miR-3185, hsa-miR-3611, hsa-miR-212-3p, hsa-miR-574-5p, hsa-miR-4674, hsa-miR-6752-3p, hsa-miR-4657, hsa-miR-4524b-3p, hsa-miR-493-5p, hsa-miR-1-3p, hsa-miR-6852-5p, hsa-let-7b-5p, hsa-miR-138-2-3p, hsa-miR-2681-5p, hsa-miR-148a-3p,
hsa-miR-4747-5p, hsa-miR-149-5p, hsa-miR-6759-5p, hsa-miR-6801-3p, hsa-miR-7160-3p, hsa-miR-26a-5p, hsa-miR-6895-3p, hsa-miR-4433a-5p, hsa-miR-512-3p, hsa-miR-374a-5p, hsa-miR-519d-3p, hsa-miR-5186, hsa-miR-125a-3p, hsa-miR-6079, hsa-miR-6825-5p, hsa-miR-301b-5p, hsa-miR-6730-3p, hsa-miR-3133, hsa-let-7a-5p, hsa-miR-6758-5p, hsa-miR-490-3p, hsa-miR-7113-3p, hsa-miR-619-5p, hsa-miR-200a-3p, hsa-miR-4706,
hsa-miR-518a-5p, hsa-miR-3616-5p, hsa-miR-3689b-3p, hsa-miR-6803-5p, hsa-miR-548bb-3p, hsa-miR-296-3p, hsa-miR-124-3p, hsa-miR-4428, hsa-miR-4271, hsa-miR-4505, hsa-miR-455-3p, hsa-miR-7108-3p, hsa-miR-1255b-5p, hsa-miR-194-5p, hsa-miR-3175, hsa-miR-6773-3p, hsa-miR-6719-3p, hsa-miR-4731-5p, hsa-miR-1343-3p, hsa-miR-4435, hsa-miR-4281, hsa-miR-6514-5p, hsa-miR-10a-5p, hsa-miR-6780a-3p, hsa-miR-92b-3p,
hsa-miR-4725-3p, hsa-miR-6881-3p, hsa-miR-132-3p, hsa-miR-4694-3p, hsa-miR-4282, hsa-miR-3153, hsa-miR-8080, hsa-miR-548aj-5p, hsa-miR-944, hsa-miR-6516-5p, hsa-miR-7851-3p, hsa-miR-210-5p, hsa-miR-6738-3p, hsa-miR-6090, hsa-miR-181d-5p, hsa-miR-6504-3p, hsa-miR-4707-5p, hsa-miR-4306, hsa-miR-5685, hsa-miR-759, hsa-miR-214-5p, hsa-miR-548n, hsa-miR-6738-5p, hsa-miR-5586-3p, hsa-miR-520g-3p,
hsa-miR-140-5p, hsa-miR-5586-5p, hsa-miR-302c-3p, hsa-miR-3190-5p, hsa-miR-520d-3p, hsa-miR-1296-3p, hsa-miR-5089-5p, hsa-miR-4669, hsa-miR-324-5p, hsa-miR-4707-3p, hsa-miR-3692-3p, hsa-miR-4999-3p, hsa-miR-3606-5p, hsa-miR-652-5p, hsa-miR-1236-5p, hsa-miR-205-3p, hsa-miR-6856-5p, hsa-miR-4300, hsa-miR-423-5p, hsa-miR-500a-5p, hsa-miR-379-3p, hsa-miR-6864-5p, hsa-miR-191-3p, hsa-miR-15b-5p, hsa-miR-4464,
hsa-miR-548s, hsa-miR-507, hsa-miR-3912-3p, hsa-miR-4455, hsa-miR-93-3p, hsa-miR-335-5p, hsa-miR-6883-5p, hsa-miR-1295a, hsa-miR-5787, hsa-miR-1301-3p, hsa-miR-513b-5p, hsa-miR-1538, hsa-miR-548aa, hsa-miR-2467-3p, hsa-miR-4713-5p, hsa-miR-484, hsa-miR-3973, hsa-miR-6778-3p, hsa-miR-95-5p, hsa-miR-6508-3p, hsa-miR-3666, hsa-miR-125b-5p, hsa-miR-4699-5p, hsa-miR-4530, hsa-miR-520e-3p,
hsa-miR-299-3p, hsa-miR-6748-5p, hsa-miR-6870-5p, hsa-miR-6834-5p, hsa-miR-21-5p, hsa-miR-5703, hsa-miR-5680, hsa-miR-6512-3p, hsa-miR-4433b-5p, hsa-miR-544b, hsa-miR-7-2-3p, hsa-miR-891a-3p, hsa-miR-6873-5p, hsa-miR-3122, hsa-miR-3678-5p, hsa-miR-211-5p, hsa-miR-186-3p, hsa-miR-6799-5p, hsa-miR-196b-5p, hsa-miR-30b-5p, hsa-miR-3926, hsa-miR-185-5p, hsa-miR-6124, hsa-miR-3613-3p, hsa-miR-450a-2-3p,
hsa-miR-4745-5p, hsa-miR-3202, hsa-miR-181c-5p, hsa-miR-877-5p, hsa-miR-4436b-5p, hsa-miR-6509-3p, hsa-miR-4748, hsa-miR-1226-5p, hsa-miR-324-3p, hsa-miR-7108-5p, hsa-miR-301a-3p, hsa-miR-6499-3p, hsa-miR-8063, hsa-miR-708-3p, hsa-miR-3688-5p, hsa-miR-642a-3p, hsa-miR-4525, hsa-miR-4716-5p, hsa-miR-1233-5p, hsa-let-7i-3p, hsa-miR-3670, hsa-miR-4701-5p, hsa-miR-519e-5p, hsa-miR-7-1-3p, hsa-miR-524-3p,
hsa-miR-548t-3p, hsa-miR-766-3p, hsa-miR-6843-3p, hsa-miR-4756-3p, hsa-miR-4761-5p, hsa-miR-7111-3p, hsa-miR-4458, hsa-miR-320b, hsa-miR-181b-5p, hsa-miR-1275, hsa-miR-412-3p, hsa-miR-6845-3p, hsa-miR-8485, hsa-miR-548z, hsa-miR-629-3p, hsa-miR-3662, hsa-miR-130a-3p, hsa-miR-4481, hsa-miR-3154, hsa-miR-6890-3p, hsa-miR-372-3p, hsa-miR-7702, hsa-miR-4728-5p, hsa-miR-302d-3p, hsa-miR-4659a-3p,
hsa-miR-6744-5p, hsa-miR-192-5p, hsa-miR-7106-5p, hsa-miR-6747-3p, hsa-miR-1298-5p, hsa-miR-1227-5p, hsa-miR-150-5p, hsa-miR-4487, hsa-miR-4755-3p, hsa-miR-30a-5p, hsa-miR-6884-5p, hsa-miR-6833-3p, hsa-let-7g-5p, hsa-miR-221-3p, hsa-miR-337-3p, hsa-miR-4684-3p, hsa-miR-506-3p, hsa-miR-6789-3p, hsa-miR-6783-5p, hsa-miR-6791-3p, hsa-miR-186-5p, hsa-miR-4726-5p, hsa-miR-5698, hsa-miR-6513-5p, hsa-miR-640,
hsa-miR-107, hsa-miR-4768-5p, hsa-miR-483-5p, hsa-miR-106b-5p, hsa-miR-1262, hsa-miR-6772-5p, hsa-miR-5589-5p, hsa-miR-6836-3p, hsa-miR-202-5p, hsa-miR-4781-3p, hsa-miR-939-5p, hsa-miR-128-2-5p, hsa-miR-548c-3p, hsa-miR-1200, hsa-miR-4723-5p, hsa-miR-539-5p, hsa-miR-3192-5p, hsa-miR-130b-5p, hsa-miR-23b-3p, hsa-miR-377-5p, hsa-miR-3120-3p, hsa-miR-1248, hsa-miR-30d-5p, hsa-miR-4482-5p, hsa-miR-525-3p,
hsa-miR-4451, hsa-miR-939-3p, hsa-miR-151a-3p, hsa-miR-573, hsa-let-7i-5p, hsa-miR-149-3p, hsa-miR-6514-3p, hsa-miR-3179, hsa-miR-326, hsa-miR-5695, hsa-miR-520f-3p, hsa-miR-5587-3p, hsa-miR-5010-5p, hsa-let-7d-5p, hsa-miR-20a-3p, hsa-miR-3130-5p, hsa-miR-376c-3p, hsa-miR-4258, hsa-miR-3192-3p, hsa-miR-129-5p, hsa-miR-622, hsa-miR-6744-3p, hsa-miR-493-3p, hsa-miR-4500, hsa-miR-4277,
hsa-miR-760, hsa-miR-515-5p, hsa-miR-7515, hsa-miR-302e, hsa-miR-6762-5p, hsa-miR-663b, hsa-miR-383-3p, hsa-miR-6814-5p, hsa-miR-6795-5p, hsa-miR-197-3p, hsa-miR-181a-5p, hsa-miR-548f-5p, hsa-miR-218-5p, hsa-miR-3934-5p, hsa-miR-3184-5p, hsa-miR-1273h-5p, hsa-miR-6842-5p, hsa-miR-5193, hsa-miR-30c-1-3p, hsa-miR-4772-5p, hsa-miR-3148, hsa-miR-4295, hsa-miR-504-5p, hsa-miR-320a-3p, hsa-miR-33b-5p,
hsa-miR-548ap-3p, hsa-miR-20a-5p, hsa-miR-3660, hsa-miR-6785-5p, hsa-miR-4287, hsa-miR-5010-3p, hsa-miR-4644, hsa-miR-4698, hsa-miR-4437, hsa-miR-215-3p, hsa-miR-1255a, hsa-miR-6745, hsa-miR-6828-5p, hsa-miR-6783-3p, hsa-miR-1281, hsa-miR-6733-5p, hsa-miR-6726-5p, hsa-miR-96-5p, hsa-miR-7110-3p, hsa-miR-3663-5p, hsa-miR-527, hsa-miR-4531, hsa-miR-6077, hsa-miR-193b-3p, hsa-miR-495-3p,
hsa-miR-6855-5p, hsa-miR-34a-5p, hsa-miR-136-5p, hsa-miR-3976, hsa-miR-5702, hsa-miR-5681a, hsa-miR-152-3p, hsa-miR-485-5p, hsa-miR-6734-5p, hsa-miR-329-5p, hsa-miR-3927-3p, hsa-miR-378a-3p, hsa-miR-3680-3p, hsa-miR-920, hsa-miR-520c-3p, hsa-miR-5189-3p, hsa-miR-6868-3p, hsa-miR-4659b-3p, hsa-miR-4276, hsa-miR-885-3p, hsa-miR-4745-3p, hsa-miR-626, hsa-miR-764, hsa-miR-3135b, hsa-miR-486-3p,
hsa-miR-4537, hsa-miR-660-3p, hsa-miR-6791-5p, hsa-miR-30d-3p, hsa-miR-4477a, hsa-miR-103a-3p, hsa-miR-450a-1-3p, hsa-miR-192-3p, hsa-miR-4533, hsa-miR-204-5p, hsa-miR-4499, hsa-miR-1914-3p, hsa-miR-127-5p, hsa-miR-588, hsa-miR-16-5p, hsa-miR-2110, hsa-miR-382-5p, hsa-miR-520a-3p, hsa-miR-744-5p, hsa-miR-6810-3p, hsa-miR-6817-3p, hsa-miR-1237-3p, hsa-miR-124-5p, hsa-miR-642b-3p, hsa-miR-4646-5p,
hsa-miR-4291, hsa-miR-6887-5p, hsa-miR-6829-3p, hsa-miR-5196-5p, hsa-miR-4716-3p, hsa-miR-548l, hsa-miR-6848-3p, hsa-miR-4434, hsa-miR-411-3p, hsa-miR-8081, hsa-miR-7109-5p, hsa-miR-5572, hsa-miR-106a-5p, hsa-miR-3176, hsa-miR-30c-5p, hsa-miR-6766-5p, hsa-miR-6807-3p, hsa-miR-606, hsa-miR-548x-5p, hsa-miR-6872-3p, hsa-miR-216a-5p, hsa-miR-4480, hsa-miR-3170, hsa-miR-93-5p, hsa-miR-4704-3p,
hsa-miR-6809-3p, hsa-miR-4795-5p, hsa-miR-4641, hsa-miR-323a-5p, hsa-miR-128-1-5p, hsa-miR-6751-5p, hsa-miR-302a-3p, hsa-miR-6788-5p, hsa-miR-5688, hsa-miR-122-5p, hsa-miR-4773, hsa-miR-6131, hsa-miR-30e-5p, hsa-miR-92a-3p, hsa-miR-7-5p, hsa-miR-6780a-5p, hsa-miR-526b-3p, hsa-miR-30a-3p, hsa-miR-609, hsa-miR-3689a-3p, hsa-miR-561-3p, hsa-miR-548aw, hsa-miR-4477b, hsa-miR-671-5p, hsa-miR-4757-5p,
hsa-miR-101-3p, hsa-miR-887-5p, hsa-miR-301b-3p, hsa-miR-377-3p, hsa-miR-6779-5p, hsa-miR-4640-5p, hsa-miR-545-3p, hsa-miR-3194-5p, hsa-miR-4469, hsa-miR-5591-5p, hsa-miR-1264, hsa-miR-7977, hsa-miR-6867-3p, hsa-miR-605-5p, hsa-miR-196a-5p, hsa-miR-548d-3p, hsa-miR-6835-5p, hsa-miR-3675-5p, hsa-miR-100-5p, hsa-miR-31-5p, hsa-miR-3675-3p, hsa-miR-32-5p, hsa-miR-6858-3p, hsa-miR-520b-3p, hsa-miR-382-3p,
hsa-miR-6878-3p, hsa-miR-937-5p, hsa-miR-6086, hsa-miR-1468-3p, hsa-miR-6827-5p, hsa-miR-6794-5p, hsa-miR-4448, hsa-miR-10b-5p, hsa-miR-20b-5p, hsa-miR-1973, hsa-miR-30e-3p, hsa-miR-432-3p, hsa-miR-222-3p, hsa-let-7f-5p, hsa-miR-1303, hsa-miR-552-3p, hsa-miR-6782-5p, hsa-miR-19a-3p, hsa-miR-7111-5p, hsa-miR-4725-5p, hsa-miR-130b-3p, hsa-miR-7974, hsa-miR-584-3p, hsa-miR-4463, hsa-miR-6873-3p,
hsa-miR-141-3p, hsa-miR-548h-3p, hsa-miR-6742-3p, hsa-miR-6832-3p, hsa-miR-4677-3p, hsa-miR-301a-5p, hsa-miR-4328, hsa-miR-519d-5p, hsa-let-7e-5p, hsa-miR-6507-3p, hsa-miR-3529-3p, hsa-miR-651-3p, hsa-miR-644a, hsa-miR-6736-5p, hsa-miR-608, hsa-miR-6845-5p, hsa-miR-6880-5p, hsa-miR-4650-3p, hsa-miR-217-5p, hsa-miR-6849-3p, hsa-miR-153-3p, hsa-let-7c-5p, hsa-miR-4699-3p, hsa-miR-148b-3p, hsa-miR-4665-5p,
hsa-miR-3646, hsa-miR-181a-2-3p, hsa-miR-3919, hsa-miR-7856-5p, hsa-miR-4526, hsa-miR-6780b-5p, hsa-miR-4289, hsa-miR-133a-3p, hsa-miR-448, hsa-miR-6073, hsa-miR-504-3p, hsa-miR-3187-3p, hsa-miR-330-3p, hsa-miR-636, hsa-miR-6756-5p, hsa-miR-1227-3p, hsa-miR-4690-3p, hsa-miR-6739-5p, hsa-miR-193b-5p, hsa-miR-19b-3p, hsa-miR-6835-3p, hsa-miR-454-3p, hsa-miR-17-5p, hsa-miR-98-5p, hsa-miR-6876-3p,
hsa-miR-3689c, hsa-miR-4483, hsa-miR-6870-3p, hsa-miR-4776-3p, hsa-miR-548ac, hsa-miR-15a-5p, hsa-miR-659-3p, hsa-miR-363-5p, hsa-miR-520h, hsa-miR-758-3p, hsa-miR-4491, hsa-miR-6752-5p, hsa-miR-1343-5p, hsa-miR-204-3p, hsa-miR-548g-5p, hsa-miR-4651, hsa-miR-4324, hsa-miR-145-5p, hsa-miR-544a, hsa-miR-1307-3p, hsa-miR-26b-5p, hsa-miR-9500, hsa-miR-6722-5p, hsa-miR-6776-5p, hsa-miR-4292,
hsa-miR-656-5p, hsa-miR-30b-3p, hsa-miR-4675, hsa-miR-4749-5p, hsa-miR-4685-3p, hsa-miR-4260
